# Elevated expression in gdT-cell (blood cell)

Organism: Homo sapiens
Source: Human Protein Atlas

Genes (228):
- A2M: (immune cell enhanced, 1.5 nTPM)
- ADAMTS1: (group enriched, 4.5 nTPM)
- ADGRG1: (immune cell enhanced, 160.5 nTPM)
- AKR1C3: (group enriched, 102.8 nTPM)
- ANXA2R: (group enriched, 54.1 nTPM)
- APOBEC3H: (group enriched, 23.2 nTPM)
- B3GAT1: (immune cell enhanced, 1.1 nTPM)
- BCL11B: (group enriched, 2.0 nTPM)
- BEX5: (group enriched, 6.2 nTPM)
- BFSP1: (immune cell enhanced, 2.5 nTPM)
- BIN1: (group enriched, 187.0 nTPM)
- BMERB1: (immune cell enhanced, 8.8 nTPM)
- BNC2: (immune cell enriched, 2.5 nTPM)
- BOK: (immune cell enhanced, 2.3 nTPM)
- C1orf21: (group enriched, 3.9 nTPM)
- CADM1: (immune cell enhanced, 8.0 nTPM)
- CAMK2N1: (immune cell enhanced, 1.6 nTPM)
- CAPN5 (calpain 5): (immune cell enhanced, 1.3 nTPM)
- CCL3: (immune cell enhanced, 23.7 nTPM)
- CCL4: (immune cell enhanced, 416.0 nTPM)
- CCL5 (C-C motif chemokine ligand 5): (immune cell enhanced, 6781.0 nTPM)
- CD160 (CD160 molecule): (group enriched, 108.0 nTPM)
- CD2: (group enriched, 422.7 nTPM)
- CD226: (group enriched, 36.7 nTPM)
- CD247: (group enriched, 336.7 nTPM)
- CD3D: (group enriched, 1434.7 nTPM)
- CD3E: (group enriched, 491.6 nTPM)
- CD3G: (group enriched, 228.7 nTPM)
- CD40LG: (group enriched, 26.4 nTPM)
- CD6: (group enriched, 27.8 nTPM)
- CD96: (group enriched, 74.0 nTPM)
- CEP70: (group enriched, 2.7 nTPM)
- CHRNE: (immune cell enhanced, 2.5 nTPM)
- CIMAP2: (immune cell enhanced, 3.7 nTPM)
- CLEC2D: (group enriched, 188.8 nTPM)
- COL6A2: (group enriched, 4.5 nTPM)
- CST7: (immune cell enhanced, 1290.1 nTPM)
- CTSW: (group enriched, 1379.5 nTPM)
- DENND2D: (group enriched, 237.2 nTPM)
- DHRS3: (group enriched, 87.0 nTPM)
- DMTN: (group enriched, 1.7 nTPM)
- DOCK9: (group enriched, 1.5 nTPM)
- DRC2: (group enriched, 8.8 nTPM)
- DTHD1 (death domain containing 1): (immune cell enhanced, 3.4 nTPM)
- DUSP2: (immune cell enhanced, 199.8 nTPM)
- EFEMP2: (immune cell enhanced, 1.7 nTPM)
- EFNA5: (immune cell enhanced, 1.0 nTPM)
- ELOVL6: (group enriched, 2.4 nTPM)
- ENO2: (group enriched, 9.9 nTPM)
- ENPP5: (immune cell enhanced, 14.9 nTPM)
- EOMES: (group enriched, 16.6 nTPM)
- EPHA4: (group enriched, 1.7 nTPM)
- EPHX4: (immune cell enhanced, 12.1 nTPM)
- ERBB2: (immune cell enhanced, 5.0 nTPM)
- EVA1C: (group enriched, 3.1 nTPM)
- F2R: (immune cell enhanced, 25.5 nTPM)
- FAM171A1: (group enriched, 1.7 nTPM)
- FAM241B: (group enriched, 4.3 nTPM)
- FASLG (Fas ligand): (immune cell enhanced, 58.2 nTPM)
- FBXO32: (group enriched, 2.6 nTPM)
- FCRL6: (group enriched, 143.2 nTPM)
- FEZ1: (immune cell enhanced, 23.4 nTPM)
- FGFBP2: (immune cell enhanced, 552.5 nTPM)
- FLT3LG: (group enriched, 77.9 nTPM)
- GATA3 (GATA binding protein 3): (group enriched, 25.0 nTPM)
- GFI1: (immune cell enhanced, 3.5 nTPM)
- GLB1L2: (immune cell enhanced, 3.2 nTPM)
- GLB1L3: (group enriched, 1.2 nTPM)
- GNAL: (immune cell enhanced, 1.3 nTPM)
- GOLGA8O: (group enriched, 1.0 nTPM)
- GOLM1: (group enriched, 3.5 nTPM)
- GPR141: (group enriched, 4.4 nTPM)
- GPR68: (immune cell enhanced, 22.9 nTPM)
- GRAMD2B: (group enriched, 2.9 nTPM)
- GRAP2: (group enriched, 51.5 nTPM)
- GSC: (immune cell enriched, 3.7 nTPM)
- GTF3C1: (immune cell enhanced, 32.0 nTPM)
- GZMA: (group enriched, 943.6 nTPM)
- GZMH: (group enriched, 1682.7 nTPM)
- GZMM: (immune cell enhanced, 585.3 nTPM)
- HOPX (HOP homeobox): (immune cell enhanced, 519.4 nTPM)
- HOXC5: (immune cell enhanced, 3.0 nTPM)
- IFITM1: (group enriched, 2915.2 nTPM)
- IFNG: (group enriched, 5.5 nTPM)
- IFNL1 (interferon lambda 1): (group enriched, 2.7 nTPM)
- IGLV3-12: (group enriched, 4.3 nTPM)
- IL12RB2: (group enriched, 4.8 nTPM)
- IL2RB: (group enriched, 49.8 nTPM)
- IL7R: (group enriched, 102.3 nTPM)
- ITK: (group enriched, 39.0 nTPM)
- ITM2A: (group enriched, 107.2 nTPM)
- JAKMIP1: (group enriched, 25.1 nTPM)
- JAKMIP2: (group enriched, 7.3 nTPM)
- JMJD7-PLA2G4B: (immune cell enhanced, 1.1 nTPM)
- KCNA3: (group enriched, 5.6 nTPM)
- KIAA1671: (immune cell enhanced, 1.8 nTPM)
- KIF19 (kinesin family member 19): (immune cell enhanced, 2.1 nTPM)
- KIF21A: (group enriched, 7.1 nTPM)
- KIR3DL1 (killer cell immunoglobulin like receptor, three Ig domains and long cytoplasmic tail 1): (immune cell enriched, 1.8 nTPM)
- KLRC1: (group enriched, 229.7 nTPM)
- KLRC2: (group enriched, 24.7 nTPM)
- KLRC4: (group enriched, 8.2 nTPM)
- KLRD1: (group enriched, 513.3 nTPM)
- KLRG1: (immune cell enhanced, 391.8 nTPM)
- KLRK1 (killer cell lectin like receptor K1): (group enriched, 287.0 nTPM)
- LAG3 (lymphocyte activating 3): (immune cell enhanced, 12.6 nTPM)
- LAIR2: (group enriched, 14.0 nTPM)
- LAT: (group enriched, 303.5 nTPM)
- LBH: (group enriched, 112.6 nTPM)
- LCK: (group enriched, 1075.1 nTPM)
- LGR6: (group enriched, 15.5 nTPM)
- LIM2: (immune cell enriched, 11.3 nTPM)
- LIME1: (group enriched, 315.5 nTPM)
- LLGL2: (immune cell enhanced, 3.1 nTPM)
- LOC728743: (group enriched, 3.9 nTPM)
- LY9: (group enriched, 113.2 nTPM)
- MT1F: (group enriched, 47.1 nTPM)
- MYBL1: (immune cell enhanced, 1.9 nTPM)
- MYO6: (group enriched, 5.4 nTPM)
- NEIL1 (nei like DNA glycosylase 1): (group enriched, 5.3 nTPM)
- NKG7: (group enriched, 6845.3 nTPM)
- NMT2: (group enriched, 11.0 nTPM)
- NMUR1: (group enriched, 18.0 nTPM)
- NPDC1: (group enriched, 12.3 nTPM)
- NSG1: (group enriched, 41.8 nTPM)
- NUDT11: (immune cell enhanced, 1.2 nTPM)
- NUGGC: (immune cell enhanced, 4.0 nTPM)
- NUMBL: (immune cell enhanced, 1.1 nTPM)
- OSBPL5: (group enriched, 9.0 nTPM)
- P2RX7: (group enriched, 1.3 nTPM)
- P3H4: (group enriched, 3.9 nTPM)
- PBX4 (PBX homeobox 4): (group enriched, 1.7 nTPM)
- PDCD1: (group enriched, 4.4 nTPM)
- PDGFD (platelet derived growth factor D): (group enriched, 16.4 nTPM)
- PLCG1: (group enriched, 4.7 nTPM)
- PLPP2: (immune cell enhanced, 3.3 nTPM)
- PODN (podocan): (group enriched, 5.1 nTPM)
- PPP2R2B: (group enriched, 5.2 nTPM)
- PRDM1: (group enriched, 22.0 nTPM)
- PRF1: (group enriched, 900.8 nTPM)
- PRKCH (protein kinase C eta): (group enriched, 116.2 nTPM)
- PRKCQ: (group enriched, 23.1 nTPM)
- PRSS23: (immune cell enhanced, 104.9 nTPM)
- PTCH1: (immune cell enhanced, 6.2 nTPM)
- PTGDR: (group enriched, 68.2 nTPM)
- PTPN4: (group enriched, 35.1 nTPM)
- PVRIG: (group enriched, 297.4 nTPM)
- PYHIN1 (pyrin and HIN domain family member 1): (group enriched, 97.4 nTPM)
- PZP: (immune cell enhanced, 1.1 nTPM)
- RAB27B (RAB27B, member RAS oncogene family): (immune cell enhanced, 2.2 nTPM)
- RALGDS: (group enriched, 24.0 nTPM)
- RASGRF2: (group enriched, 1.9 nTPM)
- RCAN2: (group enriched, 1.7 nTPM)
- RGS9: (group enriched, 9.8 nTPM)
- RLN2: (group enriched, 1.4 nTPM)
- S100B: (immune cell enhanced, 361.7 nTPM)
- S1PR5: (group enriched, 300.0 nTPM)
- SBK1: (immune cell enhanced, 1.5 nTPM)
- SCML4: (group enriched, 48.3 nTPM)
- SGCE: (group enriched, 2.1 nTPM)
- SH2D1A: (group enriched, 96.7 nTPM)
- SIT1: (group enriched, 119.1 nTPM)
- SLA2 (Src like adaptor 2): (group enriched, 28.8 nTPM)
- SLC1A7: (immune cell enhanced, 2.2 nTPM)
- SLC25A42 (solute carrier family 25 member 42): (group enriched, 2.8 nTPM)
- SLFN5: (group enriched, 24.7 nTPM)
- SPEF2: (group enriched, 3.2 nTPM)
- SPOCK2: (group enriched, 45.9 nTPM)
- SPON2: (immune cell enhanced, 256.9 nTPM)
- STXBP6: (immune cell enhanced, 1.1 nTPM)
- SYTL2: (immune cell enhanced, 13.9 nTPM)
- TAFA1: (group enriched, 7.6 nTPM)
- TARP: (immune cell enriched, 1208.2 nTPM)
- TBX21: (immune cell enhanced, 15.7 nTPM)
- TGFBR3 (transforming growth factor beta receptor 3): (group enriched, 35.3 nTPM)
- THEMIS: (group enriched, 27.3 nTPM)
- TJP3: (group enriched, 1.2 nTPM)
- TKTL1: (group enriched, 24.5 nTPM)
- TLR3: (immune cell enhanced, 2.9 nTPM)
- TM4SF19: (group enriched, 14.8 nTPM)
- TMEM132C: (immune cell enriched, 1.8 nTPM)
- TMEM255A: (immune cell enhanced, 2.8 nTPM)
- TOGARAM2: (immune cell enhanced, 1.6 nTPM)
- TRAJ35 (T cell receptor alpha joining 35 (non-functional)): (group enriched, 39.9 nTPM)
- TRAJ43: (group enriched, 162.9 nTPM)
- TRAJ44: (group enriched, 216.8 nTPM)
- TRAJ45: (group enriched, 320.1 nTPM)
- TRAJ46: (immune cell enhanced, 86.7 nTPM)
- TRAJ47: (group enriched, 40.4 nTPM)
- TRAJ49: (group enriched, 258.3 nTPM)
- TRAJ59: (immune cell enhanced, 3.9 nTPM)
- TRAJ61: (group enriched, 4.2 nTPM)
- TRBJ1-5: (group enriched, 858.9 nTPM)
- TRBJ2-2P (T cell receptor beta joining 2-2P (non-functional)): (group enriched, 1438.8 nTPM)
- TRBJ2-3: (group enriched, 1491.2 nTPM)
- TRDC: (group enriched, 5889.0 nTPM)
- TRDJ1: (group enriched, 13512.1 nTPM)
- TRDJ2: (group enriched, 958.5 nTPM)
- TRDJ3: (immune cell enriched, 2227.1 nTPM)
- TRDJ4: (group enriched, 123.3 nTPM)
- TRDV1: (immune cell enriched, 1076.1 nTPM)
- TRDV2 (T cell receptor delta variable 2): (immune cell enriched, 3231.7 nTPM)
- TRDV3: (immune cell enriched, 63.6 nTPM)
- TRGC1: (immune cell enhanced, 59.7 nTPM)
- TRGC2: (immune cell enhanced, 459.6 nTPM)
- TRGJ1: (group enriched, 254.6 nTPM)
- TRGJ2: (group enriched, 254.6 nTPM)
- TRGJP: (immune cell enriched, 1391.1 nTPM)
- TRGJP2 (T cell receptor gamma joining P2): (immune cell enhanced, 367.8 nTPM)
- TRGV10: (immune cell enhanced, 197.2 nTPM)
- TRGV11 (T cell receptor gamma variable 11 (non-functional)): (immune cell enriched, 2.9 nTPM)
- TRGV3: (immune cell enhanced, 59.2 nTPM)
- TRGV4: (immune cell enhanced, 98.1 nTPM)
- TRGV8: (group enriched, 34.5 nTPM)
- TRGV9: (immune cell enriched, 427.3 nTPM)
- TSPOAP1: (immune cell enhanced, 1.7 nTPM)
- TTC16: (immune cell enhanced, 1.6 nTPM)
- TTC38: (immune cell enhanced, 90.7 nTPM)
- UBASH3A: (group enriched, 12.9 nTPM)
- ULBP2 (UL16 binding protein 2): (immune cell enhanced, 2.7 nTPM)
- UNC45B: (immune cell enhanced, 1.1 nTPM)
- VIT: (immune cell enhanced, 2.3 nTPM)
- WNT1: (group enriched, 3.1 nTPM)
- XPNPEP2: (group enriched, 4.3 nTPM)
- ZAP70: (group enriched, 137.8 nTPM)
- ZBTB16: (group enriched, 22.5 nTPM)
- ZNF365: (group enriched, 2.4 nTPM)
- ZNF683: (immune cell enhanced, 172.8 nTPM)
